# membrane bending activity

Organism: Saccharomyces cerevisiae S288C
Source: Gene Ontology annotations
Aspect: molecular function
Evidence codes: IDA direct assay

The activity of bending or deforming a membrane. This activity can occur by multiple mechanisms including the insertion amphipathic domains into one or both leaflets.

Genes annotated directly (1):
- MGM1 (dynamin-related GTPase MGM1): enables, IDA PMID:32041880

Identifier: GO:0180020
Parent terms: is a molecular_function
